# glial cell differentiation (GO:0010001)

Organism: Danio rerio
Source: FishEnrichr library GO Biological Process 2018
Set type: genes annotated to a Gene Ontology biological process

Genes (36):
- dctn2 (dynactin subunit 2)
- fgf16 (fibroblast growth factor 16)
- gle1 (GLE1 RNA export mediator)
- fgf8a (fibroblast growth factor 8a)
- mib1 (MIB E3 ubiquitin protein ligase 1)
- olig2 (oligodendrocyte lineage transcription factor 2)
- sox10 (SRY-box transcription factor 10)
- erbb3b (erb-b2 receptor tyrosine kinase 3b)
- shha (sonic hedgehog signaling molecule a)
- hdac1 (histone deacetylase 1)
- leo1 (LEO1 component of Paf1/RNA polymerase II complex)
- plp1b (proteolipid protein 1b)
- disc1 (DISC1 scaffold protein)
- enpp2 (ectonucleotide pyrophosphatase/phosphodiesterase 2)
- plp1a (proteolipid protein 1a)
- fgf19 (fibroblast growth factor 19)
- slc16a2 (solute carrier family 16 member 2)
- cdh2 (cadherin 2, type 1, N-cadherin (neuronal))
- sox8b (SRY-box transcription factor 8b)
- sox9b (SRY-box transcription factor 9b)
- nsfa (N-ethylmaleimide-sensitive factor a)
- sox9a (SRY-box transcription factor 9a)
- csf1ra (colony stimulating factor 1 receptor, a)
- erbb2 (erb-b2 receptor tyrosine kinase 2)
- cdkn1ca (cyclin dependent kinase inhibitor 1Ca)
- sox8a (SRY-box transcription factor 8a)
- dner (delta/notch like EGF repeat containing)
- kmt2a (lysine methyltransferase 2A)
- notch3 (notch receptor 3)
- smo (smoothened, frizzled class receptor)
- tuba8l3 (tubulin, alpha 8 like 3)
- fgf3 (fibroblast growth factor 3)
- pes1 (pescadillo ribosomal biogenesis factor 1)
- adgrg6 (adhesion G protein-coupled receptor G6)
- xpr1b (xenotropic and polytropic retrovirus receptor 1b)
- ihhb (Indian hedgehog signaling molecule b)
